Gene set: acid secretion
Species: Homo sapiens
Database: Harmonizome dataset GO Biological Process Annotations 2023
Description: The controlled release of acid by a cell or a tissue. (Gene Ontology, GO_0046717)
Link: http://amigo.geneontology.org/amigo/term/GO_0046717
Set type: biological process
Association: gene-biological process associations from curated gene annotations
Measurement: association by literature curation

Genes (9):
- SLC51A (solute carrier family 51 member A)
- GHRL (ghrelin and obestatin prepropeptide)
- SLC51B (SLC51 subunit beta)
- SLC26A6 (solute carrier family 26 member 6)
- NHERF1 (NHERF family PDZ scaffold protein 1)
- ABCB4 (ATP binding cassette subfamily B member 4)
- SLC22A16 (solute carrier family 22 member 16)
- UGT1A6 (UDP glucuronosyltransferase family 1 member A6)
- DRD3 (dopamine receptor D3)
